Organism: Drosophila melanogaster
Source: Gene Ontology annotations
Aspect: biological process
Evidence codes: IBA biological aspect of ancestor; IEA electronic annotation

Genes annotated directly (2):
- CG30496 (uncharacterized protein): involved in, IBA
- CG31855 (uncharacterized protein): involved in, IEA

Further genes annotated to more specific terms (60):
- muskelin (muskelin)
- trbl (tribbles)
- CkIIalpha (casein kinase IIalpha)
- Ubc6 (Ubiquitin conjugating enzyme 6)
- CG9962 (uncharacterized protein)
- STUB1 (STIP1 homology and U-box containing protein 1)
- Usp5 (Ubiquitin specific protease 5)
- SkpA (SKP1-related A)
- Pomp (pomp)
- Usp47 (Ubiquitin specific protease 47)
- RanBPM (Ran-binding protein M)
- fzy (fizzy)
- crb (crumbs)
- hpRNA:CR33940 (hairpin RNA:CR33940)
- fzr2 (fizzy-related 2)
- fzr (fizzy-related)
- Vhl (von Hippel-Lindau)
- Tnks (tankyrase)
- poe (purity of essence)
- phyl (phyllopod)
- abo (abnormal oocyte)
- hpRNA:CR32205 (hairpin RNA:CR32205)
- PI31 (Proteasome inhibitor 31 kDa)
- CG14105 (uncharacterized protein)
- TER94 (Transitional endoplasmic reticulum 94)
- Ufd4 (Ubiquitin fusion-degradation 4-like)
- Rnf146 (Ring finger protein 146)
- Ufd1 (Ubiquitin fusion-degradation 1-like)
- cort (cortex)
- CSN5 (COP9 signalosome subunit 5)
- wds (will die slowly)
- mir-306 (mir-306 stem loop)
- CSN4 (COP9 signalosome subunit 4)
- slmb (supernumerary limbs)
- mir-79 (mir-79 stem loop)
- Roc1a (Regulator of cullins 1a)
- ebi (ebi)
- eIF4A (eukaryotic translation initiation factor 4A)
- CG12147 (uncharacterized protein)
- Cul1 (Cullin 1)
- EloC (Elongin C)
- UbcE2H (Ubiquitin conjugating enzyme E2H)
- sgg (shaggy)
- CG4497 (uncharacterized protein)
- Cul2 (Cullin 2)
- Sou (Souji)
- sina (seven in absentia)
- Apc2 (Adenomatous polyposis coli 2)
- EloB (Elongin B)
- Pka-C1 (Protein kinase, cAMP-dependent, catalytic subunit 1)
- Dlish (Dachs ligand with SH3s)
- CG8209 (uncharacterized protein)
- CkIalpha (Casein kinase Ialpha)
- eIF3h (eukaryotic translation initiation factor 3 subunit h)
- ex (expanded)
- Kcmf1 (Potassium channel modulatory factor 1)
- CG2577 (uncharacterized protein)
- Axn (Axin)
- dco (discs overgrown)
- lncRNA:Vinr (VSR interacting RNA)

GO term: regulation of proteasomal ubiquitin-dependent protein catabolic process
Any process that modulates the frequency, rate or extent of the breakdown of a protein or peptide by hydrolysis of its peptide bonds, initiated by the covalent attachment of ubiquitin, and mediated by the proteasome.
Identifier: GO:0032434
Parent terms: is a regulation of proteasomal protein catabolic process; is a regulation of ubiquitin-dependent protein catabolic process
Regulates: regulates proteasome-mediated ubiquitin-dependent protein catabolic process
Child terms with annotated genes: negative regulation of proteasomal ubiquitin-dependent protein catabolic process (13); positive regulation of proteasomal ubiquitin-dependent protein catabolic process (48); regulation of SCF-dependent proteasomal ubiquitin-dependent protein catabolic process (1); regulation of anaphase-promoting complex-dependent catabolic process (4)
